# mitochondrion to lysosome vesicle-mediated transport

Organism: Mus musculus
Source: Gene Ontology annotations
Aspect: biological process
Evidence codes: IEA electronic annotation; ISO sequence orthology

Vesicle-mediated transport of cargo from the mitochondrion to the lysosome, mediated by a mitochondrion-derived vesicle.

Genes annotated directly (3):
- Pink1 (PTEN induced putative kinase 1): involved in, IEA; ISO
- Prkn (parkin RBR E3 ubiquitin protein ligase): involved in, IEA; ISO
- Vps35 (VPS35 retromer complex component): involved in, IEA; ISO

Identifier: GO:0099074
Synonyms: mitochondrion to lysosome transport
Parent terms: is a mitochondrial transport; is a lysosomal transport; is a mitochondrion-derived vesicle mediated transport
